# 2-amino-3-methylimidazo(4,5-f)quinoline

Organism: Homo sapiens
Source: Harmonizome dataset CTD Gene-Chemical Interactions
Set type: chemical
Association: gene-chemical associations by manual literature curation
Measurement: association by literature curation

Genes (20):
CYP1A2, APC, PTGS1, POR, HPRT1, CTNNB1, ABCC2, PTGS2, KRAS, WNT1, NAT2, CDH1, OAT, TGFBR2, TGFBR1, JUN, APRT, HRAS, CDKN1A, GSK3B

Link: http://ctdbase.org/detail.go?type=chem&acc=C029216
